Organism: Homo sapiens
Source: Harmonizome dataset KEGG Pathways
Set type: pathway
Association: protein-pathway associations from curated pathways
Measurement: association by literature curation

Genes (41):
- SEC61A1 (SEC61 translocon subunit alpha 1)
- ATP6V1C1 (ATPase H+ transporting V1 subunit C1)
- ARF6 (ARF GTPase 6)
- ATP6V1G3 (ATPase H+ transporting V1 subunit G3)
- ATP6V1C2 (ATPase H+ transporting V1 subunit C2)
- ATP6V1E2 (ATPase H+ transporting V1 subunit E2)
- ATP6V0D1 (ATPase H+ transporting V0 subunit d1)
- ARL4D (ARF like GTPase 4D)
- ATP6V0A4 (ATPase H+ transporting V0 subunit a4)
- ATP6V0A1 (ATPase H+ transporting V0 subunit a1)
- ATP6V1E1 (ATPase H+ transporting V1 subunit E1)
- ARF4 (ARF GTPase 4)
- PLCG2 (phospholipase C gamma 2)
- ATP6V1H (ATPase H+ transporting V1 subunit H)
- GNAS (GNAS complex locus)
- ATP6V1A (ATPase H+ transporting V1 subunit A)
- PRKCA (protein kinase C alpha)
- TRIM23 (tripartite motif containing 23)
- ADCY9 (adenylate cyclase 9)
- PLCG1 (phospholipase C gamma 1)
- ATP6V0C (ATPase H+ transporting V0 subunit c)
- ARF1 (ARF GTPase 1)
- ADCY3 (adenylate cyclase 3)
- SEC61B (SEC61 translocon subunit beta)
- ATP6V0D2 (ATPase H+ transporting V0 subunit d2)
- ATP6V1F (ATPase H+ transporting V1 subunit F)
- PDIA4 (protein disulfide isomerase family A member 4)
- ARF3 (ARF GTPase 3)
- SEC61G (SEC61 translocon subunit gamma)
- ATP6V1G1 (ATPase H+ transporting V1 subunit G1)
- ATP6V1D (ATPase H+ transporting V1 subunit D)
- ATP6V1G2 (ATPase H+ transporting V1 subunit G2)
- AK1 (adenylate kinase 1)
- ACTG2 (actin gamma 2, smooth muscle)
- ERO1A (endoplasmic reticulum oxidoreductase 1 alpha)
- ARF5 (ARF GTPase 5)
- SEC61A2 (SEC61 translocon subunit alpha 2)
- ATP6V0E1 (ATPase H+ transporting V0 subunit e1)
- ATP6V0B (ATPase H+ transporting V0 subunit b)
- ATP6V0A2 (ATPase H+ transporting V0 subunit a2)
- ACTG1 (actin gamma 1)

Gene list: cholera infection
